regulation of mesodermal cell differentiation (GO:1905770)
Caenorhabditis elegans, WormEnrichr library GO Biological Process AutoRIF

Set type: genes linked to the term through PubMed papers that mention both

Genes (22):
mls-2, eya-1, pal-1, cyh-1, hlh-8, tbx-8, tbx-38, unc-39, fozi-1, tbx-37, ceh-20, skn-1, ceh-34, let-381, tbx-9, mab-5, unc-62, tbx-43, tbx-35, cye-1, pop-1, sem-4
